# protein phosphatase 2A binding (GO:0051721)

Organism: Caenorhabditis elegans
Source: WormEnrichr library GO Molecular Function AutoRIF Predicted zscore
Set type: genes predicted for the term from their co-expression with genes already linked to it

Genes (200):
agt-2, T10B11.8, rmd-1, mex-6, R05G9.3, Y18D10A.11, trcs-1, T11G6.5, oops-1, F26G5.1, noca-1, mbtr-1, hil-4, zyg-11, neg-1, deps-1, nyn-2, lst-1, ZK616.5, ztf-8, F55A12.5, cdc-25.1, F07H5.10, cdl-1, R05H10.3,
sur-2, spd-2, K09E3.7, T13F2.6, mel-26, cpna-3, dut-1, meg-4, cyb-2.1, npp-18, ekl-5, usp-46, tbp-1, zipt-11, F08F3.6, lsd-1, hsr-9, chtl-1, F26A1.1, dvc-1, ZK524.4, fbxl-2, sun-1, rpt-1, ccz-1,
eif-2A, mbk-2, puf-7, F31B9.3, sqv-7, Y24F12A.1, cyk-4, F14H3.6, ari-1.4, exo-1, dnj-5, T09B9.1, F52B5.2, pir-2, F40G12.11, gld-3, tag-266, mig-5, bath-42, pie-1, trcs-2, puf-5, hda-6, Y106G6H.6, wee-1.3,
ZC53.1, C08F8.3, F14D7.2, wdr-5.3, Y50D4C.6, usip-1, C50B6.3, tcab-1, rpn-7, prom-1, patr-1, puf-6, C37C3.9, F30F8.1, tsp-12, sumv-1, mex-5, meg-1, cyy-1, arle-14, picc-1, wapl-1, M01E5.3, cpb-3, pqn-59,
cyb-1, kbrl-1, F18A1.7, tbg-1, ZC308.4, F02E8.4, Y53C10A.6, lin-54, ran-1, plk-1, skpt-1, samp-1, cec-3, inx-14, fsn-1, mes-4, cdk-1, ulp-2, mei-1, orc-1, tbc-2, wdr-20, ztf-18, W06B4.1, pup-2,
ing-3, mes-1, ifet-1, jmjd-2, F54D10.5, mcm-7, bath-41, gls-1, meg-3, F54D5.9, fbxa-170, lipt-1, age-1, F31F6.2, mip-2, ptr-2, mrg-1, C50E3.5, C04B4.2, daf-18, F41G3.6, C56A3.4, let-92, brf-1, T12C9.7,
T12G3.6, marc-3, gna-2, pdtf-1, C06H2.7, F46B6.5, dcap-2, ZK829.9, zif-1, lag-1, dscc-1, air-1, gex-5, nfyc-1, meg-2, cyb-2.2, hil-5, wdr-4, num-1, sam-4, F23D12.2, oma-2, ergo-1, pos-1, F48A11.4,
pdp-1, alg-5, pig-1, F14H3.5, orc-4, K04F10.3, C25A11.2, act-2, era-1, F14H3.4, npp-22, C05C10.5, sws-1, panl-3, mina-1, scc-1, pigv-1, D2030.8, mex-1, pph-4.2, rnp-1, pgap-1, pqn-51, sup-17, spn-4
